Organism: Gallus gallus
Source: Gene Ontology annotations
Aspect: biological process
Evidence codes: IBA biological aspect of ancestor; IEA electronic annotation

Genes annotated directly (1):
- TNFRSF21 (TNF receptor superfamily member 21): involved in, IBA; IEA

Genes annotated directly: involved in, IEA (4):
A0A8V0XN35, FOXJ1, TFEB, A0A8V1AAM1

Genes annotated directly: involved in, IBA (14):
IFNA3, LOC768614, A0A8V0YIF6, INFG, LOC100858177, JCHAIN, TRAF3IP2, LOC776018, A0A8V0YIQ0, LOC121106526, IFNKL1, A0A8V0Y5K4, A0A8V0Y5L9, IFNW1

Further genes annotated to more specific terms (56):
A0A8V0X8L8, A0A8V0XEJ0, A0A8V0XEJ5, A0A8V1A6N8, AVD, C1QA, C1R, C1S, C2, C4, C4A, C5, C6, C7, C8A, C8B, C8G, CATH1, CATH2, CATH3, CATHB1, CCL29, CCL30B, CCL31, CCLI8,
CCLL33, CD81, CFH, CFI, COLEC10, COLEC11, CX3CL1, CXCL13, CXCL13L3, FCN2, FGB, GAPDH, GNLY, H2B-I, H2B-VII, H2BC35, H2BC38, HIST1H2B5L, HRG, IL8L1, IL8L2, LOC100859272, MASP1, MASP2, MELTF,
P01875, PAMR1, Q9PRS8, SXPH, TF, WFDC2

GO term: humoral immune response
An immune response mediated through a body fluid.
Identifier: GO:0006959
Parent terms: is a immune response
Child terms with annotated genes: humoral immune response mediated by circulating immunoglobulin (6); complement activation (24); antimicrobial humoral response (36)
